Bullous pyoderma gangrenosum
Homo sapiens, Orphanet rare diseases and associated genes

A rare subtype of pyoderma gangrenosum disease characterized by grouped vesicles that rapidly spread and coalesce to form large bullae, which evolve into ulcerations that have an erythematous peripheral halo and central necrosis, mainly affecting the upper limbs and face. Lymphoproliferative diseases are frequently associated, thus prognosis is often compromised.

Identifier: ORPHA:538869
Parent terms: is a Pyoderma gangrenosum

Associated genes (1):
- PTPN6 (protein tyrosine phosphatase non-receptor type 6): disease-causing germline mutation(s), PMID:21406173
